# parathyroid

Organism: Homo sapiens
Source: Harmonizome dataset GeneRIF Biological Term Annotations
Set type: biological term
Association: gene-biological term associations from literature-supported statements describing functions of genes
Measurement: association by literature curation

Genes (118):
- FOLR2 (folate receptor beta)
- SLC34A1 (solute carrier family 34 member 1)
- MIR296 (microRNA 296)
- TBCE (tubulin folding cofactor E)
- RASSF1 (Ras association domain family member 1)
- MEN1 (menin 1)
- IL18 (interleukin 18)
- MKI67 (marker of proliferation Ki-67)
- BMP6 (bone morphogenetic protein 6)
- CDKN1A (cyclin dependent kinase inhibitor 1A)
- TSPO (translocator protein)
- UCHL1 (ubiquitin C-terminal hydrolase L1)
- MIR126 (microRNA 126)
- ESR2 (estrogen receptor 2)
- ME1 (malic enzyme 1)
- ETS1 (ETS proto-oncogene 1, transcription factor)
- CTNNB1 (catenin beta 1)
- CDKN2B (cyclin dependent kinase inhibitor 2B)
- FAM111A (FAM111 trypsin like peptidase A)
- SNAP25 (synaptosome associated protein 25)
- MTHFR (methylenetetrahydrofolate reductase)
- PTH1R (parathyroid hormone 1 receptor)
- SDHAF2 (succinate dehydrogenase complex assembly factor 2)
- PRKAR1A (protein kinase cAMP-dependent type I regulatory subunit alpha)
- RGS5 (regulator of G protein signaling 5)
- BCL2 (BCL2 apoptosis regulator)
- CASR (calcium sensing receptor)
- DDR2 (discoidin domain receptor tyrosine kinase 2)
- NHERF1 (NHERF family PDZ scaffold protein 1)
- MAPK3 (mitogen-activated protein kinase 3)
- LGALS3 (galectin 3)
- TGFB1 (transforming growth factor beta 1)
- CEBPB (CCAAT enhancer binding protein beta)
- PTH (parathyroid hormone)
- ALOX12 (arachidonate 12-lipoxygenase, 12S type)
- PRLR (prolactin receptor)
- EZH2 (enhancer of zeste 2 polycomb repressive complex 2 subunit)
- CALCA (calcitonin related polypeptide alpha)
- KHSRP (KH-type splicing regulatory protein)
- TWIST1 (twist family bHLH transcription factor 1)
- AIP (AHR interacting HSP90 co-chaperone)
- TNFSF11 (TNF superfamily member 11)
- ITGB4 (integrin subunit beta 4)
- GNAS (GNAS complex locus)
- TRPV5 (transient receptor potential cation channel subfamily V member 5)
- CCR1 (C-C motif chemokine receptor 1)
- CDKN1B (cyclin dependent kinase inhibitor 1B)
- COL10A1 (collagen type X alpha 1 chain)
- SCG3 (secretogranin III)
- TERT (telomerase reverse transcriptase)
- S100G (S100 calcium binding protein G)
- HDAC4 (histone deacetylase 4)
- FGF23 (fibroblast growth factor 23)
- FGFR1 (fibroblast growth factor receptor 1)
- GSK3B (glycogen synthase kinase 3 beta)
- CREBBP (CREB binding lysine acetyltransferase)
- BGLAP (bone gamma-carboxyglutamate protein)
- MMP14 (matrix metallopeptidase 14)
- DKK1 (dickkopf Wnt signaling pathway inhibitor 1)
- ACE (angiotensin I converting enzyme)
- ITGA6 (integrin subunit alpha 6)
- FOLR1 (folate receptor alpha)
- HIC1 (HIC ZBTB transcriptional repressor 1)
- EPOR (erythropoietin receptor)
- TWIST2 (twist family bHLH transcription factor 2)
- TNFRSF11B (TNF receptor superfamily member 11b)
- GATA3 (GATA binding protein 3)
- IL21R (interleukin 21 receptor)
- SMAD3 (SMAD family member 3)
- FGFR3 (fibroblast growth factor receptor 3)
- CHGA (chromogranin A)
- GCM2 (GCM transcription factor 2)
- VDR (vitamin D receptor)
- EGFR (epidermal growth factor receptor)
- ITGB1 (integrin subunit beta 1)
- KL (klotho)
- ADM (adrenomedullin)
- ITPR2 (inositol 1,4,5-trisphosphate receptor type 2)
- RUNX2 (RUNX family transcription factor 2)
- AREG (amphiregulin)
- CDKN2C (cyclin dependent kinase inhibitor 2C)
- RET (ret proto-oncogene)
- COL2A1 (collagen type II alpha 1 chain)
- STX1A (syntaxin 1A)
- CCND1 (cyclin D1)
- VAV2 (vav guanine nucleotide exchange factor 2)
- COL1A1 (collagen type I alpha 1 chain)
- SNAP23 (synaptosome associated protein 23)
- NHERF2 (NHERF family PDZ scaffold protein 2)
- GHRL (ghrelin and obestatin prepropeptide)
- PCNA (proliferating cell nuclear antigen)
- ARRB1 (arrestin beta 1)
- ATF4 (activating transcription factor 4)
- SOST (sclerostin)
- IL6 (interleukin 6)
- RELA (RELA proto-oncogene, NF-kB subunit)
- CDC73 (cell division cycle 73)
- MMP13 (matrix metallopeptidase 13)
- APC (APC regulator of Wnt signaling pathway)
- VAMP1 (vesicle associated membrane protein 1)
- PTK2 (protein tyrosine kinase 2)
- MAPK1 (mitogen-activated protein kinase 1)
- ADCY6 (adenylate cyclase 6)
- FGFR2 (fibroblast growth factor receptor 2)
- ZFP36 (ZFP36 zinc finger CCCH-type)
- ESR1 (estrogen receptor 1)
- NOS3 (nitric oxide synthase 3)
- QRFP (pyroglutamylated RFamide peptide)
- FHIT (fragile histidine triad diadenosine triphosphatase)
- ANKH (ANKH inorganic pyrophosphate transport regulator)
- LEPR (leptin receptor)
- ALOX15 (arachidonate 15-lipoxygenase)
- CYP27B1 (cytochrome P450 family 27 subfamily B member 1)
- ZFP36L1 (ZFP36 like 1 zinc finger CCCH-type)
- PTHLH (parathyroid hormone like hormone)
- CDKN2D (cyclin dependent kinase inhibitor 2D)
- WT1 (WT1 transcription factor)
- LEP (leptin)
